Gene set: Muscular atrophy
Species: Homo sapiens
Database: Enrichr library Jensen DISEASES
Set type: genes associated with a disease
Resource: http://diseases.jensenlab.org/

Genes (61):
AKIRIN1 AR BICD2 CHODL COIL CTRL DCD DCPS DDX20 DMPK DYNC1H1 EIF3F EMD FBXO32 FBXO40 FKTN FOXO1 FOXO3 GARS1 GEMIN2 GEMIN4 GEMIN5 GEMIN6 GEMIN7 GEMIN8
GHRL GTF2H2 HEXA IGHMBP2 INE2 MAP1B MBNL1 NAIP PHAX PLA1A PLS3 RPS6KB1 SARM1 SCARNA10 SERF1A SERF1B SGCD SMN1 SMN2 SMNDC1 SNRPD3 SOD1 STRAP TNFSF12 TRIM32
TRIM63 TRPV4 UBA1 USP19 UTRN VAPB VRK1 WFIKKN2 YIPF1 ZBTB43 ZPR1
